apical cytoplasm
Sus scrofa, Gene Ontology annotations

The region of the cytoplasm located at the apical side of the cell. Used in reference to animal polarized epithelial cells.

Identifier: GO:0090651
Parent terms: is a cellular anatomical structure; part of cytoplasm; part of apical part of cell
Aspect: cellular component
Evidence codes: IEA electronic annotation

Genes annotated directly (4):
- SNX10 (sorting nexin 10): located in, IEA
- DNAAF11 (dynein axonemal assembly factor 11): is active in, IEA
- VANGL2 (VANGL planar cell polarity protein 2): located in, IEA
- MYO7B (myosin VIIB): located in, IEA
